GO term: establishment of protein localization to extracellular region
Species: Rattus norvegicus
Database: Gene Ontology annotations
Description: The directed movement of a protein to a specific location within the extracellular region.
Identifier: GO:0035592
Synonyms: establishment of protein localisation in extracellular region; establishment of protein localization in extracellular region
Parent terms: is a establishment of protein localization
Child terms with annotated genes: protein secretion (128); protein transport within extracellular region (1)
Aspect: biological process
Evidence codes: IBA biological aspect of ancestor; IEA electronic annotation; ISO sequence orthology

Genes annotated directly (4):
- Spock1 (sparc/osteonectin, cwcv and kazal like domains proteoglycan 1): involved in, IBA
- Lrrc32 (leucine rich repeat containing 32): involved in, IEA; ISO
- Ttc27 (tetratricopeptide repeat domain 27): involved in, IEA
- Ltbp1 (latent transforming growth factor beta binding protein 1): involved in, ISO

Further genes annotated to more specific terms (129):
Cacna1c Snord35a Abca1 Slc30a8 Anxa1 Lyst Svbp Ptprn2 Glp1r Mc4r Pcsk5 Hnf1a Lmf1 Fam3a Rab11fip5 Myo5a Lep Gpld1 Smad2 Gusb Bloc1s3 Snapin Jagn1 Ccdc186 Agtr1a
Mafa Vgf C1qtnf5 Fkbp1b Raf1 Rab27a Snord34 Slc18a2 Fgg Cbln1 Sel1l Adcyap1 Mia2 AABR07028902.1 Mttp Pikfyve Arfgap3 Golph3 Rab11b Dgat1 Hps1 Gpr119 Cckar B3glct Cavin1
Acvr2b Cga Fam3b Ildr2 Hnf1b Pdx1 Becn1 Gsdmd Prf1 Plek Erp29 Rapgef4 Olfm2 Selenot Mon1a Cplx3 Pafah1b1 Snap25 Ptprn Cltrn Comt Stx1a Park7 Crlf1 Psap
Sncg Snx19 Porcn Cplx1 Uggt1 Wls Bloc1s6 Htt Kcnj8 Prkaca Hmga1 Hps6 Steap3 Neurod1 Cbln4 Cyb5r4 Ube2q1 Gnptab Pclo Ednrb Filip1l Rab3a Comp Rbm4 Stxbp3
Sucnr1 Tmed2 Cd2ap Rcn3 Nagpa Syt4 Vps13a Clstn3 Ffar1 Fshb Negr1 Akap5 Tacr2 Rims2 Rab11fip2 Il1rn Vip Snord33 Slc4a8 M6pr Syt13 Cpe Fshr Syt7 Caps2
Sco1 Tmem258 Nfkbiz Afm
